Organism: Arabidopsis thaliana
Source: Plant Cistrome DAP-seq (O'Malley et al. 2016) (part 1 of 2)
Assay: DAP-seq on PCR-amplified, unmethylated leaf genomic DNA
Peaks: 18270
Target rule: peak summit from 1,000 bp upstream to 200 bp downstream of the gene start

Genes with a peak near their start (5406):
AT5G23903, ACBP4, WNK1, AT5G23750, AT3G03170, AT2G20500, DMC1, AT3G43250, AT5G22140, AT5G39390, AT4G01790, AT1G63055, AT4G10815, IQD26, AT1G11510, AT2G40120, AT4G13730, AT3G11285, ENODL16, AT1G09245, AT3G52460, AT3G09595, AT3G08680, TOPII, GH9B11,
AT2G28580, SRF3, PAP6, AT1G65220, AT3G60730, AT1G61240, CHX4, AT5G01090, AT5G63680, AT2G39690, AT3G14170, PAP17, AT3G24230, AT3G24580, AT2G04045, PK1, PHT1;7, AT5G42060, AT5G02960, MYR2, AT3G16565, AT4G33140, AT4G10400, AT4G13110, AT2G26370,
CRK10, CLE22, DGAT2, AT5G05795, COR15A, AT5G56410, AT5G42370, AT3G01060, AT3G29075, SGT, DEG15, AT5G51630, AT1G29195, AT3G18580, AT2G40660, AT1G80130, ENDO4, MAPKKK13, TRA2, AT1G48090, RPS15AD, AT3G44220, AT3G02065, AT5G11970, AT4G26540,
AT1G54880, PAE2, AT3G61763, AT4G10870, ACT11, VTI13, ACR6, NADK1, AT1G78520, AT4G00990, NRPC1, VAP27-1, AT1G25300, AT5G15820, AT1G14330, AT4G05430, ECT10, AT4G31248, AT3G02880, AT1G16905, AT4G14305, AT4G36700, GRP14, AT2G27160, AT3G47130,
KUP9, AT2G41835, AT4G36000, CYP93D1, AT4G17505, LNO1, AT1G71410, AT2G06095, AT4G26730, CLPR4, AT3G57480, AT5G35430, AT3G47670, ENODL9, AT5G50450, AT5G27290, RABA1b, BGLU5, AT5G52450, AT1G62420, TAP46, SPPL2, AT1G18820, CAT3, AT2G16030,
FIP2, AT5G24810, AT3G60480, AT1G34630, AT1G28240, APRL7, AT5G20885, AT3G15395, AT5G40910, AT1G05291, AT4G26670, AT4G19570, AT5G56790, ATG8H, AT4G00872, AT1G76280, MIR778, GASA6, AT2G22120, AT2G36330, AT5G53080, AT4G29310, CRK42, AT3G26010, LUP2,
NHL8, PPX1, AT3G12390, AT1G07440, AT3G61678, AT1G48950, AT5G56940, AT1G74250, ELF4-L2, NUDT12, AT3G20365, emb2171, AT1G73630, AIG2L, AT2G19610, CYP718, AT5G22610, OFP5, CLT3, CRL1, AT4G07990, HB40, AT2G15128, AT5G37270, AT3G30320,
AT1G05280, DWA3, SHA, PP2-B7, CDI, AMT1;5, AT1G55690, AT5G40847, NHX8, AT1G29740, AT2G16050, UNG, MUTE, AT5G18730, PAP19, AT5G42460, AT2G36145, AT5G37795, PSAG, AT3G52390, RPS4, AT4G26555, AT1G21590, ECT6, AT3G18720,
XPL1, WRKY53, AT5G51110, SCPL9, AT5G35110, AT2G18850, AT5G44705, PHT4;3, LHCA1, AT2G14835, AT3G05470, SRO4, NDB2, GLR3.4, SEC1A, AT3G07350, AT3G27100, AT5G58950, AT5G65820, PP2-B1, STN8, AT1G23140, AT1G72100, IDL4, VPS20.1,
AT4G18465, AT2G34380, TRX3, AT3G53402, AT1G72080, AT4G38500, AT3G13845, COP1, AT2G33190, AT1G67530, ZIGA4, E1 ALPHA, IAA19, IWS1, AT1G17860, AT1G42190, ZFN3, UGT84B2, UMAMIT38, AT1G15240, LCR56, TNO1, AT5G35698, AT5G03545, AT5G17740,
IPT3, AT3G30778, GH3.3, CJD1, AT1G28135, AT3G60410, CAD1, AT3G03570, AT3G02315, AT3G05327, RALFL18, SYP111, AT4G28030, DWF1, AT4G19160, AT4G13992, AT2G38646, AT1G12411, AT3G52620, BMY3, AT2G29660, AT3G10200, AT3G22660, AT3G43110, LECRKA4.1,
AT5G03490, AT2G37530, AT2G39320, AT4G00755, AT1G20240, FAF2, AT3G19030, BOR5, AT4G33370, APS3, KUP11, AT1G01490, AT5G36100, AT3G01940, PAPS3, AGL83, AT5G16470, AT4G18870, AT3G23620, AT5G08415, AT3G25240, AT4G35660, AT5G39471, MC2, COBL6,
AT2G19050, AAR3, AT1G53210, AT2G34585, NIT4, AT5G51650, AT1G80140, AT3G13898, AT5G56730, AT5G04885, AT1G56300, HB-7, AT5G56440, AT5G62900, AT5G35940, YLMG2, FH, AT5G20160, ASHH3, AT3G01580, ALN, AT1G62935, TMN6, HHP2, AT5G48550,
AT2G34580, AT1G53420, AT3G01960, AT5G26617, ATG8F, CIPK15, AT5G55570, AT1G18050, AT2G46915, AT5G51160, AT4G29970, HVA22E, AT5G35475, AT4G35380, SUVH1, AT2G26695, ROS4, AT5G56200, AT5G02890, CPSF160, AT5G14390, CDS2, AT5G14330, AT4G10730, AT3G31051,
AT3G16990, AT1G70360, AT1G24320, AT5G54890, AT1G66553, AT1G69580, APL, ELF4-L4, AT1G51172, CYCP2;1, AT5G56570, AT5G65685, VLN2, PIA1, APO2, HDG1, AT4G29890, AT3G51510, PEX3, ABC4, PSRP5, MIR399a, AT3G60320, AT3G61410, SRS6,
AT5G64400, AT1G73650, RALFL31, AT1G56020, TRM14, RTFL3, PRR9, AT3G14260, AT2G43255, U4.2, AT3G21390, AT4G39361, PSAD-2, AT1G43630, AT4G15700, FBD1, AT3G53310, AT1G12064, AT4G30040, RALF23, AT3G29130, ASHH4, RTFL12, AT1G12650, AT5G44300,
AT1G12630, AT2G21930, AT1G75166, SHA1, AT2G44640, AT1G21327, AT1G79870, NAC095, AT4G21640, AT1G67540, ADK, KNATM, COR413IM1, MIOX5, AGL41, AT3G49550, AT1G67620, AT4G03570, AT5G38212, AT1G51610, AT4G13580, YUC5, AT4G29790, AT3G53220, RABG3c,
AT4G28181, AT5G41110, UGT84A2, AT5G03330, AT5G53048, AT3G60080, AT3G44830, AT5G62820, RABB1C, AT2G39790, emb2170, AT2G42140, FBP7, LGT8, AT5G25580, AT2G33205, AT2G11271, AT3G06330, AT3G09830, AT3G28880, AT3G01360, AT2G17660, AT4G39190, NF-YB10, AT5G60560,
AT1G49170, AT1G18420, MRU1, AT3G02460, AT2G35140, AT3G09035, RVE2, AT2G32870, AT3G22970, TTN10, PME31, AT1G53163, AT1G10020, GAUT12, AT4G36520, SOT17, AT5G42450, GAUT2, MBF1C, ATSPO11-1, SUVR2, AT5G43210, AT1G20135, PFA-DSP3, AT2G22960,
AT1G47330, RLP33, AT3G44570, AT5G49380, AT3G05675, AT1G78930, AT4G04790, MUB2, FNR2, AT1G29120, AT1G25520, AT3G22142, AT4G20980, WRKY57, AT5G04910, AT1G22403, AT2G27480, AT2G38480, AT5G58030, AT3G28260, AGD15, RNS2, NdhO, PSK1, MAMI,
BSK8, AT2G39640, AT5G18190, AT1G10400, AT4G15053, SBT1.3, RTFL20, RANGAP1, ROC5, AT5G44710, AT4G13500, AT4G23860, GolS3, AT3G25480, AT4G34750, OPT9, AT2G17150, PPa4, LUL2, AT3G15115, AT4G38900, PAP16, AT1G66300, AT4G37560, HAM4,
AT3G30841, AT2G40650, AT2G45220, AT2G42550, AT2G46170, AT1G20570, AT3G53342, AT4G37550, AT1G59630, PRA7, AT5G61390, UCH1, ERF10, AT3G17155, AT3G10990, PELPK1, AT2G05400, AT4G34950, AT5G05330, AT1G19060, ERD5, AT3G59210, AT1G09935, MIR169l, AT4G18395,
AT4G25620, AT5G48690, AT2G27590, AT1G14640, AT4G26790, AT1G63230, AT3G16740, AT5G28442, OTP82, AT4G38860, AT4G26965, AT1G17340, CYSB, FADA, AT3G06090, ABCC14, AT1G43810, AT1G74220, AT2G39850, AT2G22088, AT5G16870, AT2G42490, AT5G44973, AT2G20590, TIM23-2,
AT5G55510, ELF4, SIGF, AT3G58600, WAKL5, AT3G32052, CSA1, AT3G25099, AT4G01240, UVI4-LIKE, CYP705A3, PI4K GAMMA 7, AT4G14276, AT2G38830, RAP2.2, TBL26, AT1G69526, KAK, TRM23, AT2G07120, PP2C74, AT5G53592, SLY2, AT3G25572, AT5G26731,
RIN4, RER1, IDH2, AT2G44320, RAP2.10, CNGC13, AT5G54375, CYCD3;2, AT5G04347, AT1G08040, AT4G31805, AT5G19340, SGR2, AT5G64270, AT4G08360, AT1G69510, AT5G65290, CRCK3, TTL, AT5G17795, HAT2, AUG3, AT5G62210, AT3G10910, AT4G22290,
AT5G67410, ZIP5, SYP23, AT1G64561, AT2G22942, AT2G02590, SIM, AT3G17280, AT5G50460, GSTF3, AT4G33550, VPS28-1, RDH2, PEX19-1, AT3G07720, AT5G58020, AT5G47000, ARAB-1, AT4G14260, AT4G37380, AT4G31930, TPR15, ERD3, G3Pp3, PUP9,
TIM44-1, AT5G08391, SOS1, AT3G53390, LEC1, AT1G50603, AT5G39380, AT2G25130, AT1G31400, MIR169m, AT3G09570, ARC5, AT5G42510, AT3G09960, AT4G35750, AT5G55790, AT2G46200, AT5G67265, AT5G24180, AT1G67890, AT4G34272, AT1G19750, AT1G48912, ATK4, AT5G14050,
AT1G56345, DAR3, AT5G18320, AT5G35230, AT5G57700, REME1, MAPKKK21, AT5G13130, AT3G24490, AT3G19035, AT4G01870, LPA2, LRX2, AT3G58520, POP4, AT3G11770, GSTU20, AT2G39500, AT1G21680, AT5G50310, AT1G67950, EMB3111, AT1G04090, PDCB5, PUB39,
AT5G64690, AT1G19660, AT4G03420, AT2G31710, AT5G60290, AT3G08890, AT3G06335, AT3G53470, SUVH3, ARR15, AT2G18330, AT3G55795, AT1G68650, P58IPK, RS31a, AT3G50550, AT3G62580, GolS10, PLC5, SRS2, SIS3, AT2G02148, AT3G57630, AT1G68040, RTFL4,
AT5G28320, PHO1, AT4G25870, AT5G61940, AT3G04500, CYP735A2, AT3G53840, AT5G11600, TROL, PFD1, PPCK2, AT1G71290, AT2G41920, AT2G46495, PGIP2, AT5G19430, AT1G54320, FTIP1, AT1G26130, SBPASE, RPL3P, ARFB1A, TBL12, SUMM2, emb1187,
ROXY2, AT4G08874, WRKY69, PEPR2, HAP13, AT1G07135, AT1G64840, AT3G14890, AT4G02180, AT5G41850, NUDT4, JAG, OPS, MIR169g, Phox3, MAC5A, CDF3, CYP76C5, EIF2 ALPHA, CRY1, AT5G51130, AT4G39700, SPP2, AT2G17280, AT5G25750,
AT1G49520, AT5G04680, AT5G07740, AT1G31410, AT3G11810, AT3G10912, PGL2, AT2G37730, HAP8, GH9B13, AAP8, BG3, QKY, CYP704A2, VPS28-2, AT4G20930, CYP71B4, AT5G55830, AT4G09940, AT1G34050, CLS, CPSUFE, AT1G03940, UNE11, ARFB1B,
HCC2, AT1G23770, AT4G26830, AT1G12300, AT3G14855, AT5G02180, AT5G04045, AT4G07408, AT1G06900, AT5G39240, CTL2, AT3G49100, AT1G29790, AT3G50910, AT2G40450, AT2G28270, AUF2, ZIP8, AT4G26620, AT4G16230, AT3G56180, STZ, AT1G29830, AT4G39780, AT3G49960,
VPS26B, LCD1, AT1G29840, PPa3, MMZ3, AT1G74453, AT5G19900, TIC, AT2G03500, AT5G57340, UBC20, ATSPS4F, AT2G28780, AT3G59845, AT3G49796, ENODL5, MEE13, PHYC, LURE1.1, AT3G10820, AT5G44065, CNGC18, AT1G02710, ECR1, AT3G61340,
AT1G58025, AT1G72810, AT5G15430, SLG1, AT3G05500, AT4G31110, AT1G03022, AT1G49220, LIN2, AT1G62680, PHT4;1, BOU, MYB80, XF1, AT1G29180, AT2G34540, AT5G50230, AT4G10070, AT3G13820, AT5G44562, CPK26, AT5G03710, AT2G25625, AT1G72600, AT4G08960,
AT1G14500, AT4G04077, AT1G33055, AT1G19460, FBP, AT2G46100, AT5G47700, AT3G06830, FRI, PFA-DSP1, ENODL2, AT2G29150, KRP2, AT1G73400, PDAT, AT1G64583, AT3G21380, CYP72A13, AT1G11520, AT1G02870, AT1G73602, DRS1, AT3G14320, AT3G02468, AT1G56380,
AT5G04000, CHR4, AT5G23850, AT3G53010, BGAL12, LATE, AT1G12805, AT5G51580, CYP79F1, FAD6, AT2G33250, UBP8, AT5G46130, GAD2, OEP16-3, COP9, AT5G22170, PC-MYB1, AT4G37295, RLK4, NF-YA9, BR6OX1, AT2G15690, TSF, AT3G19850,
GATA20, AT3G01980, AT1G33970, AT1G54020, GRP2B, AT5G09620, AT2G17710, IPK2a, AT5G48270, HRS1, AT3G52730, AT1G54420, AT2G38030, AT5G66340, POM1, AT3G15490, AT2G16595, UMAMIT10, NUDT8, HKT1, MIR395e, MYB41, AT5G47970, MUB6, MLP34,
AT3G56930, AT5G47928, MGD1, AT3G13672, AXR3, PRK, GATA5, AT1G03106, AT1G11480, PERK8, AT3G10440, CID9, AT2G05812, STP2, AT5G03250, THA2, AT4G03811, AT3G58220, AT1G65230, NET4B, AT4G30790, AT2G22060, AT1G78420, PFK5, AT5G38820,
ACX1, AT3G22040, AT1G77620, AT1G70209, AT5G12300, AT4G31630, AT5G04690, AT3G60910, AT3G53960, AT1G14930, AT3G17540, AT5G60964, AT1G22460, AT5G39430, AT1G45170, BIG, AO4, AT4G32785, CYS1, HIR2, TBP1, AT1G23610, PATL1, AT5G17470, AT5G44060,
UNE14, AT1G77765, AT1G49700, PES1, AT5G18550, AT3G20300, AT1G01210, AT1G27350, AT1G15030, AT2G19410, NRAMP3, AT1G67600, AT4G18375, AT1G12800, AT2G16040, AT4G15810, AT3G16560, AT3G08030, CML42, GRF11, VAB1, AT1G57690, AT1G51440, PAP11, AT5G11500,
PPa2, AT5G43570, AT1G44780, AT5G22780, AT2G39490, VDAC2, PQL3, AT4G17070, LAF1, AT2G41480, AT1G62250, AT2G15340, AT3G52440, AT1G24440, AT5G66290, CRR28, AT5G42825, AT4G29680, UBQ3, AT2G13125, AT3G25030, DIT2.1, AT5G28220, AT1G65130, UGT76E12,
AT2G39600, EIF4B2, AT5G09280, SAT32, HST, AT3G47830, AT1G57720, AT1G01100, AT1G74456, AT4G26980, HY5, AT1G72020, AT1G14710, AT4G37235, AT3G45620, AT1G68670, AT5G53100, AT5G49530, AT3G09590, CAX11, AtATG18a, AT5G53910, AT3G47675, AT5G35950, AT4G38840,
AT3G12977, EDA5, AGP40, AT5G65120, AT5G37030, AT2G35480, KAN3, AT1G20810, AT1G61860, AT5G01542, NRT1.5, AT3G23390, PIMT2, ATP-PRT1, VIM5, AT1G05410, AT3G23700, AT1G54650, AT1G14730, MIR395c, ADH1, BPM2, GBSS1, VPS20.2, AT4G10280,
AT5G45350, AT3G21470, AT3G46210, AT1G35320, AT4G35110, AT4G20200, PLAT2, LHT1, MIR395f, AT5G64160, AT5G65166, AT5G08250, AT4G25040, YAB2, ELO1, AT5G16940, AT5G64460, AT5G13500, AT5G51520, SCL14, AT1G28780, AT5G50940, MBD10, LOX4, FAAH,
ZAT7, AT1G34041, AT5G10690, BRL3, AT4G32920, AT3G48710, AT5G44575, AT1G23570, AT2G22030, SDG11, KEA2, AT4G07950, AT3G20280, AT2G44770, SAG13, AT1G32360, SHI, AT4G19010, AT2G44000, AT5G60590, AT5G20640, YSL2, AT2G21380, AT5G25300, AT1G09230,
CMT2, PUM4, AT5G35690, GGT1, MIR169e, AT4G10740, AT1G04670, AT3G12350, AT5G23590, SEN2, AT1G52315, AT2G15360, AT3G19240, CIB5, AT5G46610, AT5G62730, BCAT-2, LHCB4.1, AT4G18180, EDA7, AT1G71370, AT5G47170, ALA2, ERF1, MEE56,
UBP22, CYP86A2, AT2G28430, AT2G41225, INO80, AT2G28220, AT5G59850, ARPC1A, AT5G51170, AT1G26773, AT5G40320, APC2, VIP1, AT4G14272, GFAT, SNC4, WIH1, AT5G35740, DHDPS2, AT2G32140, AT1G26916, NLP1, TT7, AT1G72950, AT4G24231,
AT2G19960, AT5G01210, AT3G02190, AT3G10815, AT5G06670, AT5G16610, MBD4, AT1G78260, AT4G12070, AT1G19500, AT4G14385, CRF8, AT5G19095, RL2, AT1G27860, COL3, AT1G54530, PLC2, GH9A1, HMT-1, CAC3, AT2G34123, AT2G17110, AT1G03650, AT4G21880,
AT3G62820, AT2G32070, GAPC2, ASN3, AT2G25770, LOX5, ADF3, AT5G11140, AT5G19740, AT5G21090, GLR2, ARO3, AT1G53200, AT1G12290, AT2G11891, AT1G15230, SDR4, AT5G25640, AT5G20790, AT4G14280, AT1G71140, DELTA-OAT, AT1G55700, AT1G10720, AT5G15390,
MAP18, PWD, AT3G24715, AT4G14548, AT5G48835, TPP, AT4G36510, PAH2, TBL18, SDG40, HEMA1, AT2G19700, AT5G25410, CIPK20, AT3G47200, AT3G20980, AMSH2, AMT2, AT5G26070, AT3G27910, AT5G45640, MYB28, bHLH39, AT1G70949, AT1G49015,
RDR6, AT4G10290, AT3G53630, AT5G58595, AT3G02320, PLDALPHA2, AT1G60720, AT1G19290, AT4G30310, AT5G61530, AT1G08400, AT2G11852, AT2G24600, AT3G44970, AT1G07070, CYP705A18, AT3G13150, AT2G15710, DTX1, AT1G32780, AT4G00752, AT5G59480, PP2-A1, AT1G66310, AT5G57710,
PHL1, AT1G45180, GDI, SULTR1;3, HEB2, AT2G25169, AT2G29040, AT2G07215, AT2G46600, AT2G36854, AT3G49820, AT1G02150, MYB57, INO, AT2G27720, AT1G79130, AT5G39865, AT3G10030, AT2G20805, PIRL6, AT2G21550, AT1G28640, AGP20, AT5G35695, SOB5,
SDN2, PP2-A9, AT2G36261, CRF1, AT4G21110, AT5G11490, AT5G15950, SYNC1, AT5G47380, AT3G25855, SHT, BETA-OHASE 2, AT1G48325, AT3G61111, AT2G36670, HEB1, AT3G53380, AT1G23880, AT1G20040, ZIF1, AT5G41510, UTR6, AT5G13660, AT1G10588, AT5G08420,
AT3G51930, AT5G46230, AT3G49520, AT1G20800, AT2G35580, AT5G54820, AT2G21250, FLA12, AT2G18917, AT2G02060, SYTA, UBC18, AT3G24850, AT1G75360, KU70, ATPMEPCRD, AT1G20225, XTH29, AT4G04190, AT1G57906, MORF4, MT3, AT5G23430, AT3G15930, AGO6,
AT2G42885, AT5G66535, CSLC12, AT4G31240, AT2G11522, AT5G63350, AT4G23580, AT1G19980, APT4, AT5G26300, AT5G43200, BZIP53, SKIP4, AT1G08900, AT5G53150, AT1G21380, AT2G22122, AT2G40205, VRN5, BS14A, AT3G45180, PDLP3, AT2G32580, AT5G38160, AT1G09575,
AT3G18930, AT4G03113, EDA30, MIR157c, AT3G07025, SKU5, AT3G62960, TMT3, AT5G04386, AT5G58370, AT5G05280, SAUR15, HEMA2, AT1G67238, AT3G15578, GSK1, AT3G09500, AT5G45460, AT1G18550, AT3G46920, AT3G52565, AT3G05936, NUDT24, DGK3, TCP12,
AT4G31440, TPS2, ABCG33, PEX7, AT3G45660, AT3G24100, RBL, MIR169b, AT4G19930, AT4G12650, AT4G22050, AT5G07770, AT3G49770, TUB7, TRM4, PRXR1, MTM2, AT2G33730, GAUT15, AT4G24780, AT3G45090, S6K2, ILR1, AT1G58280, AT2G42660,
UMAMIT43-psi, LPLAT2, AT3G29450, PROPEP3, AT4G17616, AT2G17060, AT5G59450, AT3G04485, AMR1, CP33, AT2G29360, AT1G52310, TBL4, AT4G04340, AT4G35080, AT1G51055, AT5G61260, NRT2.2, SSL1, PHT4;2, AT3G13670, MPS1, AT3G08750, AT2G12905, AT5G12010,
AT5G65850, AT4G27870, AGL75, AT5G45650, RABG3A, AT1G22200, AT4G00070, AT5G19640, AT3G58390, RSH4, AT1G75163, AT2G01740, AT1G06750, ARL, AT5G49640, AT1G03020, AT1G53815, AT1G57670, PUB18, TAF7, ckl12, SAUR28, AT2G45500, MLO9, AT3G50825,
AT5G12970, DER1, AT5G59460, AT2G38780, AT5G52890, AT3G56590, AT1G78140, AT2G15280, AT3G42550, ATCOAE, CUL1, MIR171a, ATJ6, AT1G48580, FDM1, EMB3144, AT3G29740, AT2G04170, AT5G10605, AT4G37180, PIL2, AT4G17350, XRCC2, NAC006, AT4G29360,
AT3G61360, SCE1, AT3G54130, AT1G22160, PRS2, DAL1, AT2G17360, AT3G22210, ATG18C, AKR2, bHLH115, EIF3E, AT3G43580, AT5G47050, AT4G28480, GCL1, SRF2, AT4G09120, HDA08, AT1G29580, AT3G09360, GCL2, AT3G20620, AT5G54520, MEE26,
AT3G27490, AT1G53690, PCME, ABCC2, AT1G48780, AT5G22150, XID, AT5G51740, RACK1B_AT, AT4G37170, AL3, AT5G18470, AT4G23970, RTNLB13, AT1G65050, MSL6, AT5G53420, AT4G38790, AT4G21720, HMGB3, SR34, AT1G26970, RAD23A, AT2G37050, AT3G28520,
AT3G01010, BT5, ABCB9, AT5G62576, MIR162a, FAC19, AT5G51590, AT3G17120, AT3G61280, AT2G22590, NPC4, MAP70-3, TAS2, CYP76C7, LBD8, HTB11, AT5G01732, AT2G37700, AT5G63690, DPL1, AT2G06020, LRL3, AT1G32860, MYR1, AT4G36590,
AT2G33710, PHT1;6, DDI1, AT1G79060, AT1G16430, AT5G20260, SKP2A, ALG10, PLA2-BETA, AT1G29520, AT1G60590, UMAMIT19, GSR 1, AT5G51910, UMAMIT9, AT5G66530, MOS11, AT1G12938, AT5G39600, AT2G31560, AT3G24180, AT2G48100, AT4G27700, AT5G02060, AT3G60070,
AT3G09975, AT3G42786, EXPA2, AT2G32050, PRL, AT5G16950, ZAT11, PIS1, AT5G40860, AT5G64572, AT2G23950, SK20, MBF1A, AT4G01328, AT3G62850, FLA18, AT5G56325, NAGS2, AT3G50640, ARI15, AT5G41430, AT1G13195, PHT1;1, VDD, AT3G61690,
AT2G03180, GDC1, AT4G22250, AT4G26950, AT1G70970, LAG13, AT5G03110, AT1G75620, AT5G48760, AT3G50590, AT1G52330, AT3G10680, AT5G42770, AT1G75800, AT1G64360, CDG1, AT3G55310, AT1G24256, CEF, AT1G67150, AT4G02220, AT4G29370, AT4G16745, AT1G68700, AT1G61790,
OPR2, TOC34, STY2, AT5G40810, AT3G27220, PCN, SPD1, LCBK2, AT4G28350, AT3G28550, AT1G13605, AT3G12100, AT2G19893, HB52, AT1G55230, AT1G28281, AT5G43455, AT5G47890, UGLYAH, PRS, SEC8, AT2G44280, AT2G27460, PNP-A, SUS6,
NUC-L2, AT3G28190, GH9A3, AT3G25790, TRM9, ABCC5, AT2G04020, AT2G44995, AT5G05520, AT2G40270, BPS2, AT3G10415, SNRK2.10, TOM6, CDKB2;2, FRS11, AT1G64830, AT3G59910, AT5G61400, CW9, AT3G01142, AT1G51080, DDL, AT4G02200, AT2G25500,
ABA2, AT5G15030, MYB82, AT4G19380, AT2G22400, AT5G09450, AT3G18470, NADP-ME2, AT1G69523, AT3G56130, LOG2, PIP2;4, AT1G12790, MIR827, AT1G69550, AT5G02580, AT1G54410, AT3G22980, AT4G29110, SNRK2.5, AT4G16475, AT3G26730, SUB, AT1G01230, AT1G51770,
AT4G16150, AT1G14490, AT3G29375, AT1G72660, AT5G16090, MAC5B, RSL4, EXLB1, MGD2, RNR1, AT3G07710, IQD18, AT1G13970, AT1G67470, AT5G08500, AT1G30550, AT4G36850, RRA1, AT5G66980, cpHsc70-2, PPC3, VPS15, AT1G56660, AT3G14067, AT4G10150,
AT5G60430, CDKC;1, AT4G35880, CYP712A1, AT1G10000, RPF2, AT1G16445, PAPS2, emb2410, AT3G15080, ATMYC1, AT1G77682, AT3G59160, GONST2, AT5G10970, AT1G03545, AT1G51040, DCP5-L, ICME-LIKE2, AT1G62190, SDH4, AT3G60690, AT1G52790, CYP735A1, GDPD2,
AT2G24700, FLA20, CAN, KIWI, PME2, AT3G17370, AT1G76185, 4CL8, AT2G29970, XIG, AT3G09870, PP2-A2, EMB2799, AT4G13968, NF-YA7, AT5G60963, AT2G33910, AT1G67790, AT5G42053, LecRK-I.9, AT5G51610, PDCB4, AT5G46650, BLH3, AT2G26270,
AT1G27090, HDA7, FMO GS-OX5, CYCP3;2, U2AF35B, AT1G61415, AT2G17020, AT5G65445, GAD, AT3G52570, AT1G23160, AT5G50270, AT1G22510, REM1, AT5G06800, AT4G33660, AT2G29930, PYL1, AT1G54840, AT4G16695, AT2G16980, AT3G25750, AT1G57790, AT5G04050, AT3G28958,
AT3G25470, AT4G30600, AT4G19470, AT2G20740, AT4G32290, AT4G13230, AT3G50845, AT5G36190, RPS2, FYPP3, SQD2, CIPK1, ZFHD1, AT2G14860, AT3G46840, AT1G80930, LCR10, AT1G29540, AT2G43465, ECS1, KP1, AT4G22840, PLA-I{gamma}1, AT2G20210, AT5G46040,
FMN/FHY, AT1G31910, FAS1, AT3G47180, AT5G53205, AT4G03565, AT4G32110, AT1G63057, MGT6, AT3G56160, AT3G52670, AT1G17615, AT2G31090, AT4G23740, GAMMA-VPE, AT2G18590, AT3G09980, AT2G28770, TIM23-1, AT3G21710, RL3, AT2G37650, NTMC2T4, AT3G22350, AT4G18372,
UKL2, AT1G19070, AT3G11405, AT3G30580, AT5G09890, GSL1, ACOS5, EMB2296, CSDP1, ATCSLB05, AT3G62422, UGT80B1, CIP1, AT2G12977, MCT1, CNX2, AT1G61180, TET6, CIPK9, ACHT3, EGY1, AT1G71000, AT1G53350, SDG37, APS2,
AT4G29400, AT1G45545, AT3G42148, AT5G38030, AT2G43780, AT3G45955, AT3G46390, RPS5A, AT5G40470, CRCK1, AT4G39050, AT3G50340, NF-YC9, AT1G48070, AT4G16650, GS1, TT1, AT2G37240, ACBP6, AT1G75260, AT5G41660, AT4G16540, SIGC, AT1G69330, AT1G35780,
AT3G02200, PIN1AT, AT3G03700, DGK4, SAC3C, AT2G05632, G18E, AT4G30940, MIR850, AT5G09240, RBCS3B, AT2G18465, AT3G12502, AT2G31490, AT3G55710, PHO2, AT2G37880, NF-YB12, AT2G19270, AT1G23830, AT3G05905, SLD2, AT4G17960, LACS6, AAP4,
AT3G17410, AT5G67385, AT1G23037, AT4G28340, AT5G37410, AT3G03270, AT1G79090, AT5G48430, NET3C, GSTL1, AT3G01430, AT4G20920, MIR173, AT5G47190, AT3G43890, AZG1, AT2G26690, AT3G15350, AT4G30240, ACR4, AT4G29390, MIR399e, AT2G24830, PEX11C, AT3G49307,
NRAMP2, AT1G36150, LEA18, AT1G14450, LAS, AT2G18370, AT1G34770, RAB8, AT1G55660, PGM2, AT3G59620, GATA6, WRKY12, AT5G10745, AT2G07362, AT3G13277, AT1G48570, AT4G16835, rps15ab, AT3G04390, NUDX23, PECT1, ARF16, ABCC1, AT5G48675,
AT1G18770, AT1G26640, TPK1, AT1G72030, AT2G27630, AT5G01230, AT5G02610, AT1G54575, AT4G14370, EMB2804, AT1G16840, AT3G44006, MYBC1, RLK1, DA1, AT4G02840, AT5G37670, AT2G37520, AT3G24710, AT5G09430, AT5G03420, AT3G13224, AT3G53065, AT3G57157, AT1G07485,
AT2G37400, AT3G26490, AT4G00525, AT1G33750, PCNA2, AT2G43300, GATA19, AT5G60240, DiT1, AT5G45240, AT5G15940, AT4G00320, AT1G02210, UBC34, AT3G03500, AT4G32760, AT3G58110, CIPK19, AT5G38155, CB5-A, ATBCAT-5, HDR, AT2G37510, CYP71B35, RWA2,
AT3G32904, A/N-InvB, AT1G57610, BUB3.1, AT4G18110, AT5G05960, RIC10, AT1G53400, SR1, AT1G01570, AT2G21160, AT1G28500, AT5G53770, BGLU19, AT5G57610, AT1G22610, AT5G37430, SK41, ORC2, TGG2, AT2G29020, NAKR1, AT5G65480, TIP1, AT1G72590,
AT1G73460, AT4G13885, AT2G39782, TOP3A, NF-YA6, AT5G60250, AT3G58920, PUM18, OPT2, AT5G41605, AT1G74510, STP12, AT4G13840, AT5G64500, AT2G31290, AT3G20340, AT1G53635, AT1G57760, AT4G10010, BAP2, AT5G45480, AT3G16800, AT5G61445, AT4G25315, DEG7,
AT1G14550, RPK1, AT1G76120, AT3G05900, ASPGB1, GRIK1, AT3G57640, AT3G27880, TT2, RPT2b, AT3G52870, AT3G52760, AT4G00670, PUP14, AT5G54790, AT1G58037, AT3G52302, FRO5, AT4G03115, AT4G33700, pBRP2, AT2G22890, AT4G21870, AT1G01115, MYB83,
EDA6, UXS5, CCT, AT4G18520, AT4G14490, AT5G63710, CHL, AT2G44340, AT2G27080, PTM, AT2G24834, AT3G58230, AT1G11785, AT1G22870, AT5G53750, AT1G33850, MIR399d, AT5G23460, AT5G63150, LEJ1, BRCC36B, PYL3, AT2G46940, AT5G43460, GSTU14,
HAM1, AT5G40790, AT5G24890, AT5G12100, SAL2, AT1G21835, AT3G62640, AT1G20690, AT5G03445, AT5G60945, AT5G03944, AT2G29770, AT1G62045, LINC4, AT4G03250, AT4G15740, AT1G72700, AT2G45250, LUL3, AT4G08540, LPPepsilon1, AT3G26750, AT2G33170, AT3G06620, AT1G23690,
GAE3, PTI1-4, AT1G22065, LCB2, AT1G80150, AT2G14878, AT2G23171, AT5G63040, UPL6, HGL1, AT5G13760, PAA2, PFT1, G6PD5, AT4G24590, AT3G13240, FER4, AT3G24332, TDX, AT5G47435, XGD1, AT4G33130, AT1G12470, AT4G19390, AT5G19420,
RS41, BBX10, AT5G17360, AGL28, AT3G62630, ILL1, ELF3, RGL1, AT5G17000, AT3G12775, AT1G49470, NF-YB1, DREB2B, NET1B, FC1, SULTR3;4, AT1G66130, AT3G58720, AT3G24093, RAV1, AT1G77122, AT4G14300, AT2G26490, AT4G14350, AT2G28105,
AT2G19540, AT3G20920, DWA1, LST8-2, AT5G55125, AT5G52552, AT3G20530, AT4G18440, AT4G18930, AT5G04840, AT2G19910, AT4G21630, NDA2, AT5G15948, AT4G16790, PLDEPSILON, MIR775, AT1G11110, AT4G31450, GR1, RSH2, AT5G43950, AT5G11750, GDPD6, AT4G32130,
AT1G56130, AT3G15690, AT1G27060, AT5G27606, PRT1, FAP3, AT1G74940, CEN2, AT5G07970, AT3G59120, MIR781a, AT5G45020, AT5G28740, 4CL3, AT1G17500, CHX6A, AT3G61810, CB5-E, RTM3, AT5G13410, AT1G04340, AT3G01260, DEX1, AT5G42120, AT3G42150,
AT2G23790, AT4G19110, BGLU46, AT1G19970, AT2G42390, AT3G09340, AT2G38180, AT3G01250, AT4G12680, LCR55, SUC2, AT3G24929, AT1G50000, AT3G19910, AT1G13630, EDR2, AT2G31271, ALA3, AT5G42850, EMB3131, AT4G15680, CYCB2;3, AT3G02700, AT5G23650, AT3G47170,
AT1G24420, AT1G56350, AT1G76480, AT4G32700, AT3G52030, AT3G20978, SMT1, AT2G41945, PGIP1, AT2G23060, LGT5, AT5G14260, TUB9, AT4G15715, UBC17, ORG4, AT5G51370, NRT1.6, RAB28, BGLU28, AT5G60080, AT2G01060, AT5G23640, AT4G08530, AT2G20070,
AT3G63040, INT1, AT4G28180, HEN1, AT1G20735, AT2G24205, AT5G26290, AT5G63290, RAB7A, GEX1, AT1G34070, AT3G03770, GAD4, CLPB3, AT1G30240, ACP1, AT1G33340, AT5G43400, AT1G45165, ABCG43, AT2G38800, AT1G65484, AT2G01610, ABCB23, AT2G37160,
AT1G61400, AT3G55960, AT2G24550, EMB2762, AT1G34042, AT5G08350, AT2G43460, MOT1, AT3G50520, AT2G40081, AT4G13780, AT3G51180, SPX3, AT5G62970, AT4G08460, HSFB4, AT4G03505, AT3G13980, AT1G67455, UBP17, AT1G05894, AT1G14160, ATPMEPCRC, PLSP1, NAMT1,
AT3G27555, ARAC1, 5PTASE11, VIK, AT1G34480, BAM5, AT1G05785, EIP9, AT5G67050, GUS2, AT1G06270, AT5G09310, AT1G05510, MYB0, AT3G10035, AT3G22072, AT3G47980, AT1G26762, AT3G54802, GLB3, AT2G17830, AT1G57600, ACX2, GCH, PLDP2,
AT1G15385, AT3G04640, AT4G15840, AT5G22700, APR1, UGT73D1, AT2G36500, AT4G10500, WRKY39, AT2G13272, AT2G22460, AT3G15040, SAG12, AT3G53611, WRKY30, WRKY22, SAMDC, AT1G77570, AT1G17930, HOL2, AT2G28620, PEP7, HD2B, AT5G51920, AT5G58200,
NRAMP5, RR22, AT1G55160, AT1G28040, AT5G38180, AT5G16880, AT3G13600, EGL3, AT4G38340, AT1G59800, AT1G70430, AT4G03220, LCR62, AGL14, BZIP28, MIR2111b, GIL1, MEE39, AT1G19370, AT5G63070, AT1G24575, AT4G11750, AT5G52882, AT3G13700, PPAN,
AT1G73600, TRM82, AT2G42650, AT4G26350, AT3G51632, FRL1, AT3G44330, AT1G33490, AT5G21080, AT5G04070, AT5G56120, AT4G27850, SCPL51, SPA2, AT3G58900, AT3G55700, RLK902, AT1G03920, LOX1, D6PKL2, RMV1, AT5G41250, NRT1.7, AT4G27020, LLG2,
AT2G22690, AT1G52180, GER1, AT3G01311, GATA14, SPR1, CLL2, AT4G32265, AT5G01750, MGT9, EMB2247, GLR3.3, AT1G68260, AT1G16930, AT5G03440, AT3G45245, RHD4, AT4G11690, AT3G02910, mtACP2, LNG1, AT3G52920, AT1G64850, AT2G41550, AT3G49740,
AT4G17718, BST1, AT2G33006, LACS9, AT2G29654, iPGAM1, AT2G19730, PIMT1, AT5G26060, PHIP1, AT4G12065, ETP1, AT4G39290, WRKY55, AT5G08570, AT4G15953, CYP96A14P, SEX4, AT5G12360, AT1G47278, AT3G02120, AT5G03380, ZPR3, PDF1A, AT5G44970,
AT5G62560, ISA3, ARO1, AT1G51805, AT5G16453, AT5G45060, GSO1, PGM3, AT1G06710, IAA29, SVR3, NAC102, AT3G25570, AT2G47960, AT1G61410, SIRANBP, LPPepsilon2, AT2G04220, XRI1, INT4, CRK8, AT2G36632, HDS, EMB1789, AT1G64590,
AT4G17680, GSTL2, AT5G18362, MIR395a, AT5G39030, AT5G07710, AT5G11250, AT5G46870, TIC40, SMP2, AT2G35070, AT5G26114, AT5G14080, PMT2, AT4G13955, AT3G52530, AT1G57565, AT1G31950, DSEL, AT1G76350, AT5G47490, AT5G64395, XBAT35, AT2G17785, AT4G19045,
AAP1, mSFC1, HMGB1, AT3G56760, AT3G60972, AT5G61620, AT4G12210, AT1G80320, AT4G00500, AT5G66970, AT1G10380, AT4G15160, KCS12, AT3G49510, IDA, SPS2F, AT1G48745, AT3G27860, AT1G05550, AT5G50760, AT4G19500, AT2G32350, AT1G03810, EXO70G1, AT3G07273,
AT1G23410, AT4G32270, AtIPCS3, CYP79C1, NOXY2, AT1G62421, FTSH12, AT1G53620, NTT1, AT5G15175, CML30, BAM1, AT1G32020, AT3G16780, AT1G74205, AT5G16110, RAV2, AT5G41120, AT3G03080, AT3G06019, AT4G01600, AT3G01572, RPS6, AT5G53830, DPB2,
E2F3, ABCI10, AT2G46040, AT5G16520, AT2G30990, MIR847, AT5G51880, AT1G32730, UBP19, AT1G11500, AT5G26730, AT5G47860, AT2G17160, SCL5, RRP4, AT3G12860, PP2A-1, AT5G16410, AT3G26040, AT4G08670, AT5G10620, AT3G02620, AT5G54090, AT5G04047, AT3G50373,
AT1G33415, AT1G52325, AT2G04690, AT5G64190, CHLM, TBL11, AT5G37010, AT1G16020, AT5G54980, HYR1, AT1G78840, AT1G75140, SIG4, AT1G30290, AT3G15120, AT1G32810, GB2, LCR81, AT2G43261, EPR1, CYSD1, AT3G09380, AT5G18940, PAB6, ULT1

Regulon: AT3G24120 binding targets
Family: G2like
Product: Homeodomain-like superfamily protein
GEO sample: GSM1925314
